Organism: Nakaseomyces glabratus CBS 138
Source: Gene Ontology annotations
Aspect: biological process
Evidence codes: IEA electronic annotation; IMP mutant phenotype

Genes annotated directly (4):
- ASC1 (40S ribosomal protein RACK1 ASC1): acts upstream of or within, IEA
- GCN2 (serine/threonine-protein kinase GCN2): acts upstream of or within, IEA
- CAGL0D01826g: acts upstream of or within, IEA
- ATG1 (serine/threonine protein kinase ATG1): acts upstream of or within, IMP PMID:30761093

Further genes annotated to more specific terms (2):
- CAGL0E00649g
- IRE1 (bifunctional endoribonuclease/protein kinase IRE1)

GO term: positive regulation of autophagy
Any process that activates, maintains or increases the rate of autophagy. Autophagy is the process in which cells digest parts of their own cytoplasm.
Identifier: GO:0010508
Parent terms: is a positive regulation of catabolic process; is a regulation of autophagy
Regulates: positively regulates autophagy
Child terms with annotated genes: positive regulation of macroautophagy (2)
